SLC36A4
Homo sapiens, miEAA, NPInter mature

microRNAs (6):
hsa-miR-429, hsa-miR-424-5p, hsa-miR-200b-5p, hsa-miR-613, hsa-miR-200c-3p, hsa-miR-330-3p
